Structure: ABplppppa
Species: Caenorhabditis elegans
Database: WormBase anatomy annotations
Description: embryonic cell
Identifier: WBbt:0006352
Parent terms: is a embryonic cell

Genes expressed here (6):
- hlh-2 (Helix-loop-helix protein hlh-2): WBPaper00002826
- mab-5 (Homeobox protein mab-5): WBPaper00001639
- elt-6 (Transcription factor elt-6): WBPaper00040986; WBPaper00004833
- egl-18 (Putative transcription factor egl-18): WBPaper00004833
- hcp-3 (Histone H3-like centromeric protein hcp-3): uncertain, WBPaper00005281
- ten-1 (EGF-like domain-containing protein;Teneurin-1;Tox-GHH domain-containing protein): WBPaper00025239

Genes expressed here: WBPaper00040986 (29):
- C25D7.10 (TPT domain-containing protein)
- C50F7.5 (Basic proline-rich protein)
- cdc-5L (Cell division cycle 5-like protein)
- ceh-21 (Homeobox protein ceh-21)
- ceh-36 (Homeobox protein ceh-36)
- ceh-41 (Homeobox domain-containing protein)
- ceh-43 (Homeobox domain-containing protein;Homeobox protein ceh-43)
- ceh-6 (Homeobox protein ceh-6)
- cep-1 (Transcription factor cep-1)
- dhhc-10 (Palmitoyltransferase)
- dpl-1 (Transcription factor dpl-1)
- dsl-1 (Delta-like protein dsl-1)
- egl-27 (Egg-laying defective protein 27;GATA-type domain-containing protein)
- egl-5 (Homeobox protein egl-5)
- fkh-4 (Forkhead box protein fkh-4)
- hmg-1.2 (High mobility group protein 1.2)
- lin-26 (Transcription factor lin-26)
- mir-57 (ncRNA)
- moe-3 (CCCH-type zinc finger protein moe-3)
- myrf-2 (Myelin regulatory factor homolog 2, N-terminal)
- nhr-67 (Nuclear hormone receptor family member nhr-67)
- nob-1 (Homeobox protein nob-1)
- pbrm-1 (Bromo domain-containing protein;HMG box domain-containing protein)
- R144.3 (C2H2-type domain-containing protein)
- saeg-2 (Suppressor of activated egl-4 protein 2)
- sma-9 (Transcription factor sma-9)
- sup-37 (C2H2-type domain-containing protein)
- swsn-7 (ARID domain-containing protein;SWI/SNF chromatin remodeling complex subunit swsn-7)
- T22C8.3 (C2H2-type domain-containing protein)
